Gene list: HP_ENURESIS
Species: Homo sapiens
Database: MSigDB 2026.2.Hs, Human Phenotype Ontology
Description: Enuresis. Lack of the ability to control the urinary bladder leading to involuntary urination at an age where control of the bladder should already be possible. [https://orcid.org/0009-0006-4530-3154]
Exact source: HP:0000805

Members (38):
DPH2 POLRMT AQP2 SLC5A2 ITPR1 DMPK FOXP1 NPHP3 PTBP1 CLCNKB DPH1 KDM6B KY SLC25A13 SLC12A3 PRKAR1B ZMYM2 FOXP2 GON4L SMARCA2 EBF3 AVPR2 RNF168 FDXR ZMYM3
MLXIPL RNF125 HPSE2 DLG3 ADNP KCNJ10 FA2H FAM20A LRIG2 AGXT BMP1 ELN LRRC7
